# autosomal recessive nonsyndromic deafness 18A

Organism: Danio rerio
Source: Alliance of Genome Resources disease annotations
Evidence codes: IEA electronic annotation

An autosomal recessive nonsyndromic deafness that is characterized by prelingual onset with severe to profound, stable hearing loss and has material basis in mutation in the USH1C gene on chromosome 11p15.

Associated genes (1):
- ush1c (Usher syndrome 1C): implicated via orthology, IEA based on USH1C (Hsa), Ush1c (Mmu)

Identifier: DOID:0110473
Synonyms: autosomal recessive deafness 18A; AUTOSOMAL RECESSIVE NONSYNDROMIC HEARING LOSS 18A; DFNB18A
Parent terms: is a autosomal recessive nonsyndromic deafness; is a Autosomal Recessive Nonsyndromic Deafness 18
